# nucleotidase activity

Organism: Sus scrofa
Source: Gene Ontology annotations
Aspect: molecular function
Evidence codes: IEA electronic annotation

Catalysis of the reaction: a nucleotide + H2O = a nucleoside + phosphate.

Genes annotated directly (2):
- NT5C (5', 3'-nucleotidase, cytosolic): enables, IEA
- NT5M (5',3'-nucleotidase, mitochondrial): enables, IEA

Further genes annotated to more specific terms (10):
NT5DC4, NT5C1A, NT5C3A, BPNT1, NT5E, BPNT2, NT5C1B, ACP3, HDDC2, NT5C2

Identifier: GO:0008252
Parent terms: is a phosphatase activity
Child terms with annotated genes: 5'-nucleotidase activity (10); 3'-nucleotidase activity (3); 3'(2'),5'-bisphosphate nucleotidase activity (2)
